Relations of Homo sapiens CCDC112 in curated interaction databases, through Pathway Commons

CCDC112 interacts with AXIN2 (IntAct/BioGRID) [PMID 32296183]; CCDC85B (IntAct/BioGRID) [PMID 16189514]; CEP128 (IntAct/BioGRID) [PMID 26638075]; CINP (IntAct/BioGRID) [PMID 32296183]; FSD2 (IntAct/BioGRID) [PMID 25416956]; HSP90B1 (IntAct/BioGRID) [PMID 30021884]; ING5 (BioGRID) [PMID 33961781]; KCNA4 (BioGRID) [PMID 33961781]; KRT31 (IntAct/BioGRID) [PMID 25416956]; KRT40 (IntAct/BioGRID) [PMID 25416956]; LTBR (IntAct/BioGRID) [PMID 26186194, 28514442, 33961781]; LURAP1 (IntAct/BioGRID) [PMID 16189514, 33961781]; MCC (IntAct/BioGRID) [PMID 32296183]; MIB1 (BioGRID) [PMID 31462741]; NINL (IntAct/BioGRID) [PMID 26638075]; PCM1 (IntAct/BioGRID) [PMID 26638075, 34079125]; RET (BioGRID) [PMID 26638075, 34079125]; SPTAN1 (IntAct/BioGRID) [PMID 30021884]; TANK (IntAct/BioGRID) [PMID 30561431]; TEX9 (IntAct/BioGRID) [PMID 16189514, 26186194, 28514442, 33961781]; TNFRSF1B (BioGRID) [PMID 33961781]; TNFRSF8 (IntAct/BioGRID) [PMID 28514442, 33961781]; TNIP1 (IntAct/BioGRID) [PMID 25416956]; TPM1 (IntAct/BioGRID) [PMID 30021884]; TRIM44 (IntAct/BioGRID) [PMID 28514442, 33961781].
CCDC112 interacts with TXLNA (IntAct/BioGRID) [PMID 32296183].